GO term: insulin receptor complex
Species: Bos taurus
Database: Gene Ontology annotations
Description: A disulfide-bonded, heterotetrameric receptor complex. The alpha chains are entirely extracellular, while each beta chain has one transmembrane domain. The ligand binds to the alpha subunit extracellular domain and the kinase is associated with the beta subunit intracellular domain.
Identifier: GO:0005899
Parent terms: is a plasma membrane signaling receptor complex; is a protein kinase complex
Aspect: cellular component
Evidence codes: IBA biological aspect of ancestor

Genes annotated directly (2):
- INSRR (insulin receptor related receptor): part of, IBA
- IGF1R (insulin like growth factor 1 receptor): part of, IBA
